Organism: Caenorhabditis elegans
Source: TF2DNA, genes with a predicted binding site upstream (part 3 of 3)

Predicted targets, continued:
sluh-7, slx-1, sma-5, sma-6, sma-9, smc-4, smc-6, smex-2, smf-2, smg-1, smg-4, smg-8, smgl-2, smim-14, smn-1, smo-1, smp-2, smrc-1, smut-1, smvt-1, smz-2, sna-2, sna-3, snai-1, snap-1,
snap-29, snb-1, snb-5, snb-6, snb-7, snet-1, snf-11, snf-12, snf-2, snf-3, snf-5, snf-7, snf-8, snf-9, snn-1, snpc-1.1, snpc-1.3, snpc-4, snrp-200, snrp-27, snrp-40.2, snt-2, snt-6, snu-13, snx-1,
snx-17, snx-6, soap-1, soc-2, sod-1, sod-2, sod-5, sodh-2, sop-2, sorf-1, sos-1, sox-2, sox-3, sox-4, spas-1, spat-1, spc-1, spc-2, spch-1, spch-3, spcs-2, spd-2, spdl-1, spe-10, spe-15,
spe-17, spe-21, spe-27, spe-41, spe-43, spe-45, spe-46, spe-9, spex-1, spg-20, spgt-1, spia-1, spig-1, spig-10, spig-17, spig-18, spig-4, spig-9, spin-3, spl-2, spon-1, spot-1, spp-1, spp-10, spp-12,
spp-13, spp-16, spp-17, spp-19, spp-21, spp-23, spp-24, spp-25, spp-29, spp-30, spp-7, spr-2, spsb-1, spt-5, sptl-2, sql-1, sqr-1, sqrd-1, sqt-1, sqv-1, sqv-3, sqv-4, sqv-8, sra-1, sra-10,
sra-11, sra-2, sra-20, sra-21, sra-33, sra-34, sra-35, sra-36, sra-37, sra-39, srab-11, srab-12, srab-14, srab-18, srab-2, srab-21, srab-23, srab-24, srab-25, srab-6, srab-8, srb-1, srb-11, srb-15, srb-16,
srb-19, srb-2, srb-5, srb-6, srb-7, srb-8, srbc-10, srbc-11, srbc-12, srbc-13, srbc-16, srbc-17, srbc-19, srbc-2, srbc-20, srbc-22, srbc-29, srbc-31, srbc-32, srbc-33, srbc-37, srbc-39, srbc-40, srbc-41, srbc-42,
srbc-43, srbc-48, srbc-60, srbc-62, srbc-63, srbc-65, srbc-68, srbc-7, srbc-71, srbc-78, srbc-79, srbc-84, src-2, srd-1, srd-10, srd-12, srd-19, srd-2, srd-20, srd-25, srd-3, srd-30, srd-32, srd-34, srd-36,
srd-39, srd-42, srd-43, srd-45, srd-47, srd-5, srd-50, srd-51, srd-54, srd-58, srd-59, srd-61, srd-63, srd-65, srd-67, srd-69, srd-7, srd-74, srd-75, srd-8, srdh-1, sre-12, sre-13, sre-19, sre-2,
sre-20, sre-22, sre-29, sre-33, sre-35, sre-49, sre-5, sre-51, sre-52, sre-53, sre-54, sre-56, srf-2, srf-3, srg-11, srg-13, srg-17, srg-20, srg-22, srg-23, srg-24, srg-27, srg-32, srg-34, srg-42,
srg-45, srg-47, srg-55, srg-56, srg-57, srg-61, srg-64, srg-65, srg-69, srg-8, srg-9, srh-1, srh-10, srh-105, srh-109, srh-111, srh-112, srh-115, srh-116, srh-119, srh-120, srh-123, srh-129, srh-130, srh-131,
srh-133, srh-134, srh-135, srh-137, srh-138, srh-140, srh-141, srh-149, srh-15, srh-16, srh-165, srh-167, srh-169, srh-171, srh-172, srh-173, srh-174, srh-177, srh-178, srh-18, srh-180, srh-184, srh-190, srh-192, srh-195,
srh-199, srh-20, srh-200, srh-207, srh-208, srh-209, srh-21, srh-214, srh-215, srh-216, srh-217, srh-218, srh-219, srh-220, srh-222, srh-228, srh-229, srh-23, srh-231, srh-233, srh-234, srh-235, srh-236, srh-237, srh-240,
srh-247, srh-248, srh-25, srh-257, srh-265, srh-268, srh-269, srh-27, srh-271, srh-272, srh-278, srh-279, srh-28, srh-281, srh-282, srh-283, srh-284, srh-286, srh-288, srh-290, srh-292, srh-297, srh-299, srh-3, srh-30,
srh-300, srh-301, srh-303, srh-304, srh-305, srh-308, srh-31, srh-33, srh-35, srh-36, srh-39, srh-4, srh-40, srh-42, srh-5, srh-52, srh-57, srh-61, srh-62, srh-63, srh-67, srh-69, srh-7, srh-72, srh-75,
srh-78, srh-87, srh-88, srh-95, srh-98, sri-12, sri-13, sri-14, sri-15, sri-16, sri-19, sri-2, sri-20, sri-21, sri-26, sri-33, sri-34, sri-36, sri-45, sri-46, sri-48, sri-5, sri-53, sri-6, sri-65,
sri-7, sri-71, sri-74, sri-77, sri-78, sri-9, srj-1, srj-13, srj-16, srj-18, srj-20, srj-22, srj-25, srj-38, srj-39, srj-5, srj-53, srj-57, srj-9, srlf-10, srlf-11, srlf-12, srlf-15, srlf-18, srlf-2,
srlf-24, srlf-26, srlf-31, srlf-32, srlf-33, srlf-34, srlf-37, srlf-5, srlf-7, srlf-9, srm-1, srm-3, srm-4, srm-6, srn-1, srp-6, srpa-68, srpa-72, srr-2, srrt-1, srsx-1, srsx-11, srsx-14, srsx-16, srsx-19,
srsx-2, srsx-21, srsx-22, srsx-25, srsx-27, srsx-28, srsx-29, srsx-31, srsx-32, srsx-33, srsx-34, srsx-36, srsx-37, srsx-38, srsx-39, srsx-5, srsx-6, srsx-8, srsx-9, srsy-1, srt-11, srt-13, srt-14, srt-16, srt-17,
srt-19, srt-20, srt-22, srt-23, srt-27, srt-28, srt-30, srt-31, srt-34, srt-35, srt-40, srt-41, srt-42, srt-43, srt-47, srt-48, srt-49, srt-5, srt-53, srt-54, srt-56, srt-6, srt-61, srt-62, srt-64,
srt-67, srt-7, srt-70, srt-74, srt-8, sru-12, sru-13, sru-24, sru-3, sru-30, sru-31, sru-33, sru-35, sru-38, sru-39, sru-4, sru-40, sru-45, sru-9, srv-1, srv-11, srv-12, srv-13, srv-15, srv-16,
srv-17, srv-19, srv-24, srv-25, srv-26, srv-29, srv-5, srv-6, srv-7, srw-10, srw-102, srw-103, srw-107, srw-108, srw-109, srw-111, srw-113, srw-115, srw-117, srw-118, srw-119, srw-12, srw-120, srw-121, srw-130,
srw-132, srw-136, srw-137, srw-139, srw-14, srw-140, srw-141, srw-143, srw-144, srw-145, srw-19, srw-20, srw-22, srw-3, srw-31, srw-34, srw-35, srw-39, srw-4, srw-40, srw-51, srw-57, srw-59, srw-61, srw-62,
srw-63, srw-65, srw-7, srw-71, srw-73, srw-75, srw-77, srw-79, srw-84, srw-85, srw-86, srw-87, srw-88, srw-91, srw-97, srx-102, srx-108, srx-110, srx-111, srx-112, srx-116, srx-117, srx-12, srx-120, srx-125,
srx-129, srx-130, srx-134, srx-136, srx-137, srx-17, srx-24, srx-26, srx-28, srx-32, srx-33, srx-34, srx-36, srx-38, srx-41, srx-45, srx-46, srx-51, srx-53, srx-54, srx-60, srx-62, srx-63, srx-64, srx-67,
srx-7, srx-73, srx-74, srx-76, srx-77, srx-78, srx-8, srx-9, srx-92, srxa-10, srxa-12, srxa-13, srxa-15, srxa-19, srxa-5, srz-100, srz-102, srz-15, srz-19, srz-24, srz-28, srz-29, srz-38, srz-44, srz-47,
srz-48, srz-5, srz-53, srz-54, srz-60, srz-63, srz-67, srz-75, srz-85, srz-90, srz-94, srz-96, srz-99, ssb-1, ssl-1, ssna-1, ssp-10, ssp-16, ssp-28, ssp-31, ssp-32, ssq-1, ssq-2, ssq-3, ssq-4,
ssr-2, sss-1, sss-2, ssu-1, ssu-2, sta-2, stam-1, stau-1, stc-1, stdh-2, stdh-3, stg-2, sth-1, stha-3, stn-2, sto-1, sto-2, sto-3, str-1, str-10, str-103, str-113, str-115, str-122, str-123,
str-124, str-129, str-13, str-130, str-134, str-135, str-138, str-139, str-141, str-143, str-148, str-15, str-150, str-153, str-154, str-161, str-165, str-166, str-168, str-170, str-171, str-174, str-175, str-177, str-180,
str-181, str-19, str-193, str-199, str-2, str-20, str-200, str-204, str-205, str-207, str-209, str-217, str-222, str-225, str-227, str-228, str-229, str-230, str-232, str-233, str-246, str-247, str-248, str-25, str-254,
str-255, str-256, str-257, str-258, str-264, str-265, str-267, str-28, str-31, str-37, str-38, str-43, str-46, str-47, str-52, str-55, str-56, str-66, str-67, str-68, str-69, str-7, str-71, str-74, str-76,
str-78, str-81, str-82, str-84, str-88, str-90, str-93, str-94, str-99, strl-1, strt-7, stt-3, subs-4, sucg-1, such-1, sucl-1, suco-1, suf-1, sul-1, sul-2, sul-3, sulp-4, sumv-1, sumv-2, sun-1,
suox-1, sup-1, sup-17, sup-35, sup-36, sup-46, sur-2, sur-7, sut-6, svct-1, svh-1, svh-11, swah-1, swan-1, swp-1, swsn-4, swsn-7, swt-1, swt-5, swt-7, syd-9, syf-1, syf-3, syg-2, sym-3,
symk-1, syp-1, syp-2, syp-3, syp-4, sysm-1, syx-4, syx-5, szy-5, T01B7.13, T01C4.8, T01C8.3, T01D1.5, T01D1.7, T01D1.8, T01D3.3, T01G1.2, T01G1.4, T01G5.6, T02E1.6, T02E1.7, T02G5.11, T02G5.14, T02G5.15, T02G5.3,
T02G5.4, T02G6.1, T02G6.11, T02G6.3, T02G6.4, T02G6.5, T02G6.6, T02G6.7, T02H6.10, T02H6.3, T02H6.4, T02H6.5, T02H6.7, T02H6.8, T03D3.5, T03D8.6, T03E6.2, T03E6.8, T03F1.12, T03F6.10, T03F6.7, T03F7.5, T03F7.6, T04A11.2, T04A11.5,
T04A6.2, T04A6.3, T04A8.13, T04A8.7, T04A8.8, T04B2.7, T04B8.5, T04C12.11, T04D1.2, T04F3.4, T04F8.7, T04F8.8, T04G9.4, T04G9.6, T04G9.7, T05A1.5, T05A10.6, T05A12.3, T05A8.6, T05B4.10, T05B4.12, T05B4.13, T05B4.4, T05B9.2, T05C1.1,
T05C1.5, T05C12.11, T05C12.15, T05C12.4, T05C12.8, T05C3.2, T05C3.6, T05D4.2, T05E12.3, T05E12.8, T05E12.9, T05E7.1, T05E7.4, T05F1.2, T05F1.4, T05F1.9, T05H10.1, T05H10.4, T05H4.11, T05H4.15, T05H4.3, T05H4.4, T06A10.2, T06A4.1, T06C12.11,
T06C12.9, T06D4.2, T06D4.6, T06D8.2, T06D8.9, T06E4.5, T06E6.15, T06G6.4, T06G6.5, T07A5.1, T07A5.7, T07C4.3, T07D1.5, T07D3.6, T07D4.2, T07E3.2, T07E3.3, T07F12.2, T07F8.1, T07G12.8, T07H3.8, T07H6.4, T08A9.13, T08B1.4, T08B2.15,
T08B6.4, T08B6.9, T08D10.3, T08D2.2, T08E11.8, T08G3.11, T08G3.7, T08H10.3, T09A5.4, T09B4.5, T09B4.8, T09B9.1, T09B9.3, T09B9.4, T09E11.10, T09E11.9, T09F3.5, T09F5.2, T09F5.20, T10B10.8, T10B10.9, T10B5.3, T10B5.8, T10B9.14, T10C6.16,
T10C6.2, T10C6.7, T10D4.7, T10E9.1, T10E9.2, T10E9.4, T10E9.6, T10E9.8, T10F2.2, T10F2.5, T10G3.1, T10G3.2, T10H4.4, T10H9.8, T11B7.2, T11F8.2, T11F8.4, T11F8.5, T11F9.14, T11G6.2, T11G6.5, T11G6.7, T12A7.2, T12A7.7, T12B3.2,
T12B3.3, T12B5.14, T12B5.15, T12C9.7, T12D8.5, T12G3.2, T12G3.6, T13A10.2, T13C2.3, T13C5.2, T13C5.6, T13F2.4, T13F2.6, T13F3.9, T13G4.4, T13H5.1, T14A8.2, T14B4.5, T14B4.9, T14F9.2, T14G12.11, T14G8.2, T15B7.15, T15D6.11, T15H9.4,
T15H9.5, T16A1.4, T16A1.5, T16G1.3, T16G1.4, T16G1.5, T16G1.9, T16G12.1, T16G12.7, T16G12.9, T16H12.1, T16H12.2, T16H12.9, T17A3.12, T18D3.1, T18D3.9, T19B10.12, T19C3.4, T19C4.24, T19C4.5, T19D12.2, T19D12.3, T19D12.5, T19D12.9, T19D2.3,
T19D7.5, T19H12.3, T19H5.6, T19H5.7, T20B12.3, T20B12.4, T20B12.5, T20B12.7, T20B6.1, T20B6.2, T20D4.10, T20D4.12, T20D4.17, T20D4.20, T20D4.3, T20D4.4, T20D4.8, T20D4.9, T20F10.2, T20F10.5, T20F5.4, T20F5.6, T20F5.7, T20H9.6, T21B10.4,
T21C9.9, T21E3.2, T21E8.4, T21E8.5, T21G5.1, T21H3.5, T22B11.3, T22B3.3, T22B7.4, T22B7.7, T22C1.1, T22C1.12, T22C1.8, T22C1.9, T22C8.1, T22C8.6, T22D1.6, T22F3.7, T22F3.8, T22F7.1, T22F7.3, T22G5.3, T23B12.5, T23B5.3, T23B7.2,
T23C6.4, T23D5.3, T23D5.8, T23D8.3, T23E1.1, T23E1.2, T23E7.6, T23F1.3, T23F2.4, T23F4.1, T23F4.5, T23F6.2, T23G7.2, T23G7.3, T24A6.16, T24A6.2, T24B8.4, T24B8.7, T24C12.3, T24C12.4, T24C2.3, T24C2.5, T24C4.2, T24C4.3, T24C4.5,
T24D5.2, T24E12.10, T24E12.12, T24E12.13, T24F1.4, T24F1.7, T24G10.2, T24H10.5, T24H7.8, T25B6.5, T25B9.3, T25B9.8, T25D1.1, T25D3.4, T25E12.14, T25E12.16, T25E4.2, T25G12.1, T25G12.11, T25G12.2, T25G12.6, T25G3.1, T26A5.2, T26A8.3, T26C11.3,
T26C11.4, T26C11.8, T26C12.3, T26C5.2, T26C5.3, T26E3.4, T26E3.5, T26E3.6, T26F2.1, T26G10.3, T26G10.4, T26H5.10, T26H5.11, T26H5.4, T27A1.1, T27A10.2, T27A10.5, T27A3.5, T27A3.8, T27A8.4, T27C5.10, T27C5.12, T27E4.5, T27E4.7, T27E7.1,
T27E7.3, T27E7.4, T27E7.9, T27E9.2, T27E9.6, T27F6.1, T27F6.8, T27F7.12, T28A11.19, T28A11.20, T28A11.22, T28A11.5, T28A11.6, T28A8.4, T28B11.1, T28B4.2, T28C12.1, T28C12.2, T28C6.10, T28C6.7, T28D9.1, T28D9.11, T28D9.4, T28F2.1, T28F4.1,
T28F4.6, T28H10.1, T28H11.7, taap-1, tads-1, taf-1, taf-10, taf-11.3, taf-12, taf-13, taf-3, taf-5, taf-6.1, taf-6.2, taf-8, tag-10, tag-180, tag-209, tag-250, tag-266, tag-267, tag-273, tag-275, tag-276, tag-294,
tag-296, tag-314, tag-321, tag-325, tag-4, tag-52, tag-65, tag-68, tag-72, tag-77, tag-96, tank-1, tasp-1, tat-1, tat-2, tat-3, tat-5, tax-4, tax-6, tba-1, tba-5, tba-6, tba-7, tba-8, tba-9,
tbb-1, tbb-6, tbc-16, tbc-17, tbc-19, tbc-20, tbc-6, tbc-8, tbca-1, tbcd-1, tbg-1, tbx-11, tbx-34, tbx-37, tbx-39, tbx-43, tceb-3, tcl-2, tctn-1, tdpo-1, teg-4, ten-1, tent-5, tes-1, test-1,
tfbm-1, tftc-5, tgn-38, tgt-1, thn-4, thoc-3, thoc-5, thum-1, tiam-1, tiar-2, tin-44, tin-9.1, tir-1, tkr-3, tkt-1, tlk-1, tlp-1, tmbi-4, tmd-2, tmed-1, tmem-131, tmem-132, tmem-135, tmem-145, tmem-17,
tmem-231, tmem-39, tmyb-1, tni-1, tni-3, tni-4, tns-1, tnsl-1, tnt-3, toc-1, toca-1, toe-1, toe-2, toe-4, tofu-1, toh-1, tol-1, tomm-40, tomm-7, top-1, top-3B, tor-1, tos-1, tost-1, tph-1,
tpk-1, tpra-1, tps-2, tpst-1, tpst-2, tpxl-1, tra-1, tra-2, tram-1, trap-1, trap-2, trcs-1, tre-2, tre-3, trf-1, tric-1B.1, trm-2A, trm-61A, trp-1, trp-2, trpl-2, trpl-3, trpl-4, trpp-1, trpp-10,
trpp-11, trpp-4, trpp-6, trpp-9, trt-1, trx-2, trx-4, trx-5, try-1, try-12, try-13, try-16, try-4, try-7, try-8, tsct-1, tsen-34, tsfm-1, tsn-1, tsp-10, tsp-14, tsp-15, tsp-19, tsp-2, tsp-20,
tsp-21, tsp-5, tsp-7, tsp-8, ttbk-2.2, ttbk-3, ttbk-8.1, ttbk-8.2, ttc-37, ttc-39B, ttc-4, ttc-7, tth-1, ttll-11, ttll-12, ttll-15, ttm-2, ttm-5, ttn-1, ttr-1, ttr-13, ttr-16, ttr-17, ttr-20, ttr-22,
ttr-27, ttr-28, ttr-3, ttr-32, ttr-33, ttr-35, ttr-36, ttr-4, ttr-40, ttr-44, ttr-45, ttr-48, ttr-5, ttr-50, ttr-52, ttr-58, ttr-7, ttx-1, ttx-3, ttx-7, tufm-1, tufm-2, tut-1, tut-2, twf-2,
twk-13, twk-14, twk-16, twk-17, twk-22, twk-3, twk-30, twk-31, twk-33, twk-37, twk-39, twk-40, twk-43, twk-44, twk-45, twk-47, twk-49, twk-5, twk-6, twk-7, twnk-1, txbp-3, txdc-9, txt-1, txt-10,
txt-12, txt-5, txt-6, tyms-1, tyr-2, tyr-4, tyr-5, tyr-6, tyra-2, uad-2, uaf-2, uba-5, ubc-12, ubc-14, ubc-16, ubc-23, ubc-25, ubc-6, ubc-7, ubh-1, ubh-4, ubl-5, ubq-1, ubq-2, ubr-1,
ubxn-3, ubxn-4, ubxn-5, ucp-4, uev-2, ufbp-1, ufc-1, ufl-1, uggt-2, ugt-1, ugt-10, ugt-12, ugt-14, ugt-15, ugt-16, ugt-17, ugt-18, ugt-19, ugt-21, ugt-23, ugt-25, ugt-26, ugt-30, ugt-34, ugt-35,
ugt-36, ugt-37, ugt-38, ugt-39, ugt-4, ugt-40, ugt-43, ugt-44, ugt-46, ugt-47, ugt-5, ugt-51, ugt-58, ugt-59, ugt-6, ugt-62, ugt-65, ugt-66, ugt-67, ugt-8, uig-1, ula-1, ule-1, ule-2, ule-5,
ulp-1, ulp-2, unc-1, unc-101, unc-103, unc-105, unc-112, unc-129, unc-14, unc-15, unc-16, unc-17, unc-22, unc-23, unc-27, unc-34, unc-39, unc-4, unc-41, unc-46, unc-49, unc-5, unc-50, unc-51, unc-53,
unc-57, unc-58, unc-59, unc-6, unc-61, unc-64, unc-68, unc-7, unc-70, unc-71, unc-73, unc-76, unc-77, unc-78, unc-80, unc-82, unc-83, unc-87, unc-93, unc-97, unk-1, urb-1, uri-1, urm-1, uroc-1,
usip-1, usp-14, usp-48, utp-14, utp-20, uvs-1, vab-1, vab-10, vab-15, vab-7, vacl-14, valv-1, vap-1, vav-1, VC27A7L.1, VC5.2, vem-1, ven-1, ver-2, ver-3, vet-1, vet-6, VF13D12L.3, vgln-1, vglu-2,
vha-12, vha-15, vha-16, vha-18, vha-19, vha-20, vha-5, vha-6, vha-7, vha-8, vhl-1, vhp-1, vig-1, viro-2, vit-1, vit-2, vit-6, vmo-1, vms-1, vpr-1, vps-11, vps-13A, vps-13D, vps-15, vps-2,
vps-24, vps-34, vps-37, vps-39, vps-4, vps-41, vps-50, vps-60, vps-8, vti-1, vtip-1, W01A8.6, W01A8.8, W01B6.3, W01C8.1, W01C9.1, W01C9.2, W01D2.6, W01G7.4, W01H2.2, W02A2.9, W02B12.1, W02B12.16, W02B3.4, W02B8.1,
W02D3.4, W02D7.11, W02D7.12, W02D7.5, W02D7.6, W02D9.6, W02D9.7, W02D9.9, W02F12.8, W02G9.10, W02H3.1, W02H3.3, W02H5.10, W02H5.11, W02H5.12, W02H5.16, W02H5.2, W02H5.8, W03A5.1, W03A5.4, W03B1.1, W03B1.3, W03B1.5, W03D8.1, W03D8.10,
W03D8.9, W03F8.6, W03F9.11, W03G1.5, W03G11.2, W03G11.3, W03G9.9, W04A4.3, W04A8.1, W04A8.2, W04A8.3, W04A8.5, W04A8.9, W04B5.2, W04D2.4, W04E12.2, W04E12.5, W04G3.10, W04G3.12, W04G3.7, W04G5.10, W04G5.5, W04G5.7, W04G5.8, W04G5.9,
W04H10.1, W04H10.2, W05B10.3, W05E10.5, W05F2.3, W05F2.4, W05F2.6, W05F2.8, W05H12.1, W05H12.2, W05H12.4, W05H7.1, W05H7.2, W06A11.4, W06A7.2, W06B4.1, W06D11.5, W06D12.6, W06D4.3, W06F12.2, W06G6.12, W06G6.15, W06G6.2, W06H8.6, W07A12.8,
W07E6.5, W07G1.1, W07G4.2, W07G4.8, W08A12.3, W08E12.9, W08F4.1, W08F4.5, W09B6.5, W09C2.10, W09C2.7, W09C3.7, W09C5.1, W09G3.1, W10D9.2, W10G11.2, W10G6.6, wago-1, wago-2, wago-5, wah-1, wapl-1, wdfy-3, wdr-23, wdr-48,
wdr-5.2, wdr-62, wdr-83, wee-1.3, wht-2, wht-3, wht-5, wrm-1, wrt-6, wrt-8, wshc-2, wsp-1, wwp-1, xbp-1, xbx-3, xol-1, xpf-1, xpg-1, xpo-3, xpo-7, xrn-1, xxxp-1, Y102A11A.5, Y102A5C.27, Y102A5C.36,
Y102A5C.40, Y102E9.3, Y102E9.5, Y105C5A.1, Y105C5A.1273, Y105C5A.1274, Y105C5A.1285, Y105C5A.15, Y105C5B.1, Y105C5B.1413, Y105C5B.1418, Y105C5B.19, Y105C5B.23, Y105C5B.3, Y105C5B.8, Y105E8A.1, Y105E8A.13, Y105E8A.14, Y105E8A.2, Y105E8A.24, Y105E8A.28, Y105E8A.32, Y105E8B.11, Y105E8B.6, Y105E8B.9,
Y106G6A.4, Y106G6D.1, Y106G6D.2, Y106G6D.6, Y106G6E.4, Y106G6G.2, Y106G6H.14, Y106G6H.16, Y106G6H.8, Y106G6H.9, Y108F1.1, Y108F1.5, Y10G11A.90, Y110A2AL.3, Y110A2AL.6, Y110A2AL.7, Y110A2AL.9, Y110A7A.7, Y110A7A.9, Y111B2A.1, Y111B2A.12, Y111B2A.2, Y111B2A.27, Y111B2A.9, Y113G7A.12,
Y113G7B.11, Y113G7B.12, Y113G7B.27, Y113G7B.28, Y116A8A.6, Y116A8B.4, Y116A8C.19, Y116A8C.23, Y116A8C.25, Y116A8C.33, Y116A8C.467, Y116A8C.49, Y116A8C.9, Y119C1A.1, Y119C1B.10, Y11D7A.19, Y11D7A.3, Y11D7A.5, Y11D7A.7, Y12A6A.1, Y13C8A.1, Y14H12A.1, Y14H12A.2, Y14H12B.2, Y15E3A.4,
Y15E3A.5, Y17G7B.12, Y17G7B.17, Y17G7B.18, Y17G7B.19, Y17G7B.23, Y17G7B.3, Y17G7B.8, Y17G9A.3, Y17G9B.5, Y18D10A.21, Y18D10A.26, Y18H1A.15, Y18H1A.4, Y18H1A.8, Y19D10A.1, Y19D10A.2, Y19D10A.5, Y19D10B.1, Y19D10B.4, Y19D2B.2, Y1A5A.2, Y1B5A.1, Y20F4.8, Y22D7AL.12,
Y22D7AL.3, Y22D7AL.9, Y22D7AR.12, Y22D7AR.14, Y22D7AR.3, Y22D7AR.6, Y22F5A.11, Y23B4A.1, Y23H5B.12, Y23H5B.2, Y23H5B.3, Y23H5B.7, Y23H5B.8, Y24D9A.6, Y26D4A.3, Y26D4A.5, Y26G10.4, Y27F2A.11, Y27F2A.6, Y27F2A.8, Y2H9A.4, Y2H9A.6, Y32B12A.4, Y32B12A.5, Y32B12B.1,
Y32B12C.1, Y32F6A.5, Y32F6B.1, Y32G9A.11, Y32G9A.12, Y32G9A.2, Y32G9A.5, Y32H12A.1, Y32H12A.6, Y32H12A.7, Y32H12A.8, Y34B4A.4, Y34B4A.7, Y34F4.3, Y35H6.3, Y36E3A.2, Y37A1A.2, Y37A1A.3, Y37A1A.4, Y37A1B.7, Y37B11A.3, Y37D8A.16, Y37D8A.2, Y37D8A.26, Y37D8A.4,
Y37D8A.5, Y37D8A.8, Y37E11AL.12, Y37E11AL.4, Y37E11AL.9, Y37E11AM.2, Y37E11AM.3, Y37E11B.2, Y37E11B.7, Y37E3.19, Y37F4.1, Y37F4.5, Y37H2A.13, Y38C1AA.1, Y38C1AA.6, Y38C1AA.7, Y38C1AB.3, Y38C1AB.7, Y38C1BA.1, Y38C9B.3, Y38E10A.14, Y38E10A.17, Y38E10A.22, Y38E10A.28, Y38E10A.3,
Y38E10A.8, Y38E10A.9, Y38F1A.1, Y38F1A.2, Y38F2AR.12, Y38H6A.5, Y38H6C.15, Y38H6C.20, Y38H6C.21, Y38H6C.8, Y38H8A.12, Y38H8A.2, Y38H8A.4, Y38H8A.7, Y39A1A.10, Y39A1A.17, Y39A1A.2, Y39A1A.24, Y39A1A.3, Y39A3A.3, Y39A3B.1, Y39A3B.3, Y39A3CR.5, Y39B6A.1, Y39B6A.18,
Y39B6A.3, Y39B6A.30, Y39B6A.9, Y39D8A.1, Y39E4A.1, Y39E4B.13, Y39F10A.2, Y39F10A.3, Y39F10C.2, Y39G10AR.16, Y39G10AR.32, Y39G10AR.9, Y39G8B.10, Y39G8B.2, Y39G8B.7, Y39G8B.9, Y39H10A.5, Y40A1A.1, Y40A1A.2, Y40B10A.5, Y40B10B.1, Y40C7B.1, Y40C7B.3, Y40C7B.4, Y40H7A.10,
Y40H7A.2, Y40H7A.3, Y40H7A.4, Y40H7A.9, Y41C4A.11, Y41C4A.22, Y41D4A.3, Y41D4A.6, Y41D4A.7, Y41D4B.1, Y41D4B.17, Y41D4B.6, Y41E3.18, Y41E3.19, Y41E3.461, Y41G9A.6, Y42G9A.3, Y42H9AR.1, Y42H9AR.2, Y42H9B.3, Y43B11AL.1, Y43C5A.2, Y43C5A.4, Y43C5B.3, Y43D4A.1,
Y43D4A.2, Y43D4A.3, Y43D4A.4, Y43D4A.5, Y43F4B.10, Y43F8B.13, Y43F8B.14, Y43F8B.18, Y43F8B.2, Y43F8B.22, Y43F8B.23, Y43F8B.25, Y43F8B.29, Y43F8B.9, Y43F8C.11, Y43F8C.16, Y43F8C.17, Y43F8C.18, Y43F8C.3, Y44A6D.3, Y44A6D.7, Y44E3A.1, Y44F5A.1, Y45F10A.7, Y45F10B.13,
Y45F10B.15, Y45F10B.8, Y45F10B.9, Y45F10C.4, Y45F10C.6, Y45F10D.14, Y45F10D.16, Y45F10D.7, Y45F3A.8, Y45G12B.2, Y45G12C.3, Y45G12C.4, Y45G5AL.1, Y45G5AM.5, Y45G5AM.6, Y46B2A.3, Y46C8AL.11, Y46E12A.3, Y46G5A.14, Y46G5A.18, Y46G5A.28, Y46G5A.29, Y46G5A.34, Y46G5A.38, Y46G5A.8,
Y46H3A.4, Y46H3C.4, Y46H3D.1, Y46H3D.8, Y47C4A.1, Y47D3A.13, Y47D3A.21, Y47D3A.31, Y47D3A.32, Y47D3A.34, Y47D3A.5, Y47D3B.3, Y47D7A.11, Y47D7A.6, Y47D7A.9, Y47D9A.1, Y47D9A.5, Y47G6A.13, Y47G6A.14, Y47G6A.18, Y47G6A.19, Y47G6A.25, Y47G6A.29, Y47G6A.3, Y47G6A.31,
Y47G6A.32, Y47G7B.2, Y47H10A.2, Y47H10A.4, Y47H9A.1, Y47H9C.1, Y47H9C.12, Y47H9C.8, Y48A6C.8, Y48B6A.10, Y48B6A.5, Y48C3A.1, Y48C3A.20, Y48E1C.1, Y48E1C.2, Y48E1C.4, Y48G10A.1, Y48G10A.2, Y48G1A.1, Y48G1C.11, Y48G1C.13, Y48G1C.6, Y48G1C.7, Y48G8AL.12, Y48G9A.7,
Y49A3A.3, Y49A3A.4, Y49E10.10, Y49E10.16, Y49E10.18, Y49E10.25, Y49E10.27, Y49E10.30, Y49F6B.12, Y49F6B.6, Y49F6B.8, Y49F6B.9, Y49F6C.6, Y49G5A.1, Y49G5B.1, Y4C6A.1, Y4C6A.4, Y4C6B.2, Y4C6B.3, Y4C6B.4, Y50D4A.3, Y50D4B.6, Y50D4B.7, Y50D4C.2, Y50D4C.6,
Y50D7A.10, Y50E8A.11, Y50E8A.2, Y51A2A.16, Y51A2A.5, Y51A2B.5, Y51A2B.8, Y51A2B.9, Y51A2D.1, Y51A2D.13, Y51A2D.18, Y51A2D.21, Y51A2D.8, Y51B9A.6, Y51B9A.9, Y51F10.4, Y51F10.7, Y51H4A.1, Y51H4A.13, Y51H4A.21, Y51H4A.22, Y51H4A.5, Y51H7C.12, Y51H7C.13, Y52B11A.20,
Y52B11A.3, Y52B11A.4, Y52B11A.8, Y53C10A.10, Y53C12A.10, Y53C12A.11, Y53C12A.6, Y53C12B.1, Y53F4B.1, Y53F4B.11, Y53F4B.12, Y53F4B.14, Y53F4B.16, Y53F4B.19, Y53F4B.23, Y53F4B.27, Y53F4B.39, Y53F4B.43, Y53F4B.51, Y53F4B.9, Y53G8AL.3, Y53G8AL.4, Y53G8AM.2, Y53G8AM.4, Y53G8AR.6,
Y53G8AR.8, Y53G8AR.9, Y53G8B.1, Y53H1B.2, Y53H1B.4, Y54E10A.6, Y54E10BL.3, Y54E2A.4, Y54E2A.9, Y54E5A.2, Y54E5A.8, Y54F10AM.11, Y54F10AM.6, Y54G11A.1, Y54G11A.14, Y54G11A.9, Y54G2A.10, Y54G2A.11, Y54G2A.18, Y54G2A.19, Y54G2A.24, Y54G2A.38, Y54G2A.40, Y54G2A.42, Y54G2A.50,
Y54G2A.52, Y54G2A.57, Y54G2A.73, Y55B1AL.1, Y55B1AR.2, Y55B1AR.4, Y55B1BL.1, Y55B1BR.6, Y55D5A.1, Y55D5A.2, Y55F3AM.13, Y55F3AM.21, Y55F3C.13, Y55F3C.4, Y55H10A.2, Y56A3A.31, Y56A3A.33, Y56A3A.6, Y57A10A.14, Y57A10A.24, Y57A10A.29, Y57A10A.7, Y57A10B.6, Y57A10C.1, Y57A10C.11,
Y57E12AL.1, Y57E12AL.2, Y57E12AL.6, Y57E12AR.1, Y57E12B.10, Y57G11A.4, Y57G11B.3, Y57G11B.5, Y57G11B.6, Y57G11C.1142, Y57G11C.1143, Y57G11C.21, Y57G11C.3, Y57G11C.30, Y57G11C.48, Y57G11C.5, Y57G11C.51, Y57G7A.11, Y57G7A.5, Y57G7A.6, Y58A7A.2, Y58A7A.3, Y58A7A.4, Y58A7A.5, Y59A8B.25,
Y59A8B.8, Y59C2A.3, Y59E9AL.4, Y59E9AR.10, Y59E9AR.7, Y59E9AR.8, Y59E9AR.9, Y59H11AR.3, Y5F2A.3, Y5F2A.4, Y5H2A.1, Y5H2B.3, Y60A3A.19, Y60A3A.23, Y60A3A.25, Y60A9.3, Y60C6A.1, Y61A9LA.1, Y61A9LA.10, Y62E10A.13, Y62E10A.3, Y62E10A.6, Y62F5A.12, Y62H9A.10, Y62H9A.14,
Y62H9A.3, Y62H9A.4, Y62H9A.8, Y64G10A.1, Y64H9A.2, Y65B4A.4, Y65B4A.7, Y65B4A.8, Y65B4BL.3, Y65B4BL.4, Y65B4BL.7, Y65B4BR.1, Y66D12A.10, Y66D12A.11, Y66D12A.16, Y66D12A.7, Y67A10A.2, Y67D8B.1, Y67D8B.2, Y67D8C.1, Y67D8C.2, Y67H2A.10, Y67H2A.7, Y68A4B.3, Y69A2AR.14,
Y69A2AR.23, Y69A2AR.25, Y69E1A.5, Y6B3B.1, Y6B3B.3, Y6D1A.1, Y6D1A.2, Y6E2A.1, Y6E2A.4, Y6G8.14, Y6G8.16, Y6G8.2, Y6G8.5, Y6G8.6, Y6G8.8, Y6G8.9, Y70C5A.3, Y70C5B.1, Y70C5B.2, Y71A12B.10, Y71A12B.15, Y71A12B.2, Y71A12B.23, Y71A12B.25, Y71A12B.3,
Y71A12B.8, Y71F9AL.12, Y71F9AL.7, Y71F9AL.8, Y71F9AM.8, Y71F9B.13, Y71F9B.15, Y71F9B.9, Y71G10AR.1, Y71G12A.4, Y71G12B.10, Y71G12B.18, Y71G12B.25, Y71G12B.28, Y71G12B.3, Y71G12B.31, Y71G12B.35, Y71G12B.38, Y71G12B.5, Y71H2AM.1, Y71H2AM.6, Y71H2AR.2, Y71H2B.5, Y72A10A.1, Y73B3A.10,
Y73B3A.11, Y73B3A.13, Y73B3A.16, Y73B3A.21, Y73B3A.9, Y73B6A.2, Y73B6A.3, Y73B6BL.12, Y73B6BL.22, Y73B6BL.288, Y73B6BL.29, Y73C8B.1, Y73C8B.5, Y73C8C.10, Y73C8C.12, Y73C8C.4, Y73E7A.6, Y73F4A.2, Y73F8A.10, Y73F8A.1159, Y73F8A.23, Y73F8A.36, Y74C10AL.2, Y75B12B.3, Y75B7B.2,
Y75B8A.10, Y75B8A.13, Y75B8A.18, Y75B8A.19, Y75B8A.32, Y75B8A.33, Y75B8A.34, Y75B8A.39, Y75B8A.44, Y75B8A.6, Y75D11A.2, Y75D11A.3, Y75D11A.6, Y76B12C.9, Y79H2A.3, Y7A5A.1, Y7A5A.13, Y7A5A.8, Y80D3A.8, Y81B9A.2, Y81B9A.4, Y81G3A.1, Y82E9BL.12, Y82E9BL.5, Y82E9BR.1,
Y82E9BR.10, Y82E9BR.5, Y82E9BR.6, Y82E9BR.7, Y82E9BR.8, Y82E9BR.9, Y87G2A.1, Y87G2A.18, Y92H12BL.1, Y92H12BL.4, Y92H12BR.2, Y92H12BR.4, Y94A7B.11, Y94H6A.3, Y95B8A.4, Y97E10AL.1, Y97E10AR.2, Y97E10AR.3, Y97E10AR.4, Y97E10C.1, Y9C9A.13, Y9C9A.16, Y9C9A.17, Y9C9A.8, Y9D1A.1,
Y9D1A.2, yars-1, yju-2, yop-1, ZC123.1, ZC132.9, ZC15.1, ZC168.2, ZC178.2, ZC190.7, ZC196.1, ZC196.2, ZC196.4, ZC196.8, ZC204.17, ZC204.6, ZC21.8, ZC21.9, ZC239.15, ZC239.16, ZC239.17, ZC239.2, ZC239.22, ZC239.4, ZC239.5,
ZC247.1, ZC250.2, ZC262.1, ZC262.4, ZC262.5, ZC302.3, ZC317.6, ZC328.5, ZC334.7, ZC373.2, ZC374.2, ZC395.4, ZC412.10, ZC412.3, ZC412.5, ZC412.9, ZC434.9, ZC443.3, ZC449.1, ZC449.4, ZC449.5, ZC449.7, ZC455.1, ZC477.2, ZC477.7,
ZC487.3, ZC513.1, ZC513.14, ZC518.4, ZC53.1, ZC53.2, ZC53.4, ZC581.10, ZC581.7, ZC581.9, ZC8.6, ZC84.1, ZC84.6, zeel-1, zfp-2, zfp-3, zfyv-19, zhit-1, zhit-2, zhit-3, zhp-2, zhp-4, zif-1, zig-2, zig-5,
zig-6, zig-7, zig-8, zip-1, zip-2, zip-5, zip-7, zip-9, zipt-13, zipt-16, zipt-17, zipt-2.1, zipt-2.2, zipt-2.3, zipt-2.4, zipt-7.1, zipt-7.2, ZK1010.10, ZK1010.5, ZK1010.6, ZK1010.8, ZK1037.6, ZK105.5, ZK105.6, ZK105.8,
ZK1053.1, ZK1053.2, ZK1053.4, ZK1053.6, ZK1053.7, ZK1055.3, ZK1055.5, ZK1055.7, ZK1058.9, ZK1098.6, ZK1098.9, ZK112.5, ZK1127.13, ZK1127.5, ZK1128.3, ZK1225.1, ZK1225.4, ZK1225.5, ZK1240.11, ZK1240.3, ZK1248.20, ZK1248.4, ZK1290.10, ZK1290.13, ZK1290.14,
ZK1290.15, ZK1307.1, ZK131.11, ZK1320.3, ZK1321.1, ZK1321.4, ZK154.4, ZK177.9, ZK185.2, ZK185.5, ZK218.11, ZK218.3, ZK218.4, ZK218.7, ZK218.8, ZK228.10, ZK228.13, ZK250.2, ZK287.4, ZK287.7, ZK287.9, ZK328.6, ZK353.10, ZK354.6, ZK354.7,
ZK354.8, ZK355.3, ZK355.8, ZK380.2, ZK380.4, ZK39.10, ZK418.10, ZK418.5, ZK418.6, ZK430.5, ZK470.14, ZK470.2, ZK484.3, ZK507.1, ZK512.4, ZK524.4, ZK546.19, ZK546.2, ZK546.3, ZK546.5, ZK546.7, ZK563.7, ZK593.2, ZK593.9, ZK596.2,
ZK616.2, ZK616.3, ZK616.8, ZK632.10, ZK632.11, ZK632.12, ZK632.14, ZK637.12, ZK637.14, ZK637.15, ZK643.2, ZK643.5, ZK643.6, ZK662.2, ZK666.11, ZK666.12, ZK666.15, ZK673.11, ZK673.6, ZK678.3, ZK686.1, ZK688.11, ZK688.12, ZK688.4, ZK688.7,
ZK688.9, ZK697.1, ZK697.3, ZK697.8, ZK721.3, ZK742.3, ZK757.10, ZK757.2, ZK792.4, ZK792.5, ZK809.9, ZK813.4, ZK813.5, ZK813.6, ZK813.7, ZK822.1, ZK822.10, ZK829.7, ZK84.5, ZK849.1, ZK856.16, ZK856.4, ZK856.7, ZK858.5, ZK858.6,
ZK863.1, ZK892.3, ZK896.1, ZK899.5, ZK909.6, ZK909.7, ZK930.4, ZK930.6, ZK930.7, ZK945.4, ZK945.7, ZK945.8, ZK970.8, ZK973.1, ZK973.8, ZK973.9, ZK994.1, zmp-1, zmp-3, zmp-4, zmp-5, zmp-6, znf-236, znf-474, znf-706,
znfx-1, ztf-11, ztf-13, ztf-15, ztf-17, ztf-23, ztf-26, ztf-30, ztf-8, ztf-9, zwl-1, zzz-1

Transcription factor: pha-2 (Homeobox protein HEX homolog pha-2)
